Organism: Rattus norvegicus
Source: miEAA, GO Annotations indirect mature

microRNAs (1):
- rno-miR-1-3p

microRNA set: glucose 6-phosphate metabolic process (GO:0051156)
